Organism: Rattus norvegicus
Source: miEAA, GO Annotations indirect mature

microRNAs (1):
rno-miR-193b-3p

microRNA set: immature B cell differentiation (GO:0002327)
